GO term: regulation of protein ubiquitination
Species: Canis lupus familiaris
Database: Gene Ontology annotations
Description: Any process that modulates the frequency, rate or extent of the addition of ubiquitin groups to a protein.
Identifier: GO:0031396
Parent terms: is a regulation of protein modification by small protein conjugation or removal
Regulates: regulates protein ubiquitination
Child terms with annotated genes: negative regulation of protein ubiquitination (38); positive regulation of protein ubiquitination (53); regulation of protein autoubiquitination (3); regulation of protein monoubiquitination (4); regulation of protein polyubiquitination (17)
Aspect: biological process
Evidence codes: IEA electronic annotation; ISS sequence or structural similarity

Genes annotated directly (1):
- DAXX (death domain associated protein): involved in, ISS; IEA

Genes annotated directly: involved in, IEA (6):
CTNNB1, DCUN1D1, HSP90AA1, MTBP, PINK1, PRKN

Further genes annotated to more specific terms (87):
A0A8I3RYX2 ADGRB1 ANGPT1 AXIN1 BAG2 BAG5 BCL10 BIRC2 BIRC3 BIRC7 CAMLG CAV1 CDK1 CDK5RAP3 CEP78 COMMD1 CRY1 DNAJA1 FAM107A FANCI FANCM FBXO33 FBXO4 FBXW7 GABARAP
GNL3L GPS2 GSK3A GSK3B GTPBP4 HDAC3 HDAC8 HSPA5 HUWE1 INAVA ISG15 KCTD10 KLHL40 LOC119868036 LOC119877539 LRRK2 MARCHF7 MINAR1 MTA1 MYCBP2 N4BP1 NDFIP1 NDFIP2 NOD2 NXN
OGT PAXIP1 PEF1 PHF23 PLAA PRICKLE1 PRKCE PRKCG PSMD10 PTPN22 RPS3 SENP2 SH3RF2 SPHK1 SPOPL SPRTN SPSB4 STK33 STUB1 SVBP TBC1D7 TCF25 TRIB3 TRIM44 TSPO
TTC36 U2AF2 UBB UBE2D1 UBE2V1 UBE3A UBXN1 USP4 VPS28 WFS1 WNK1 XIAP
